Organism: Rattus norvegicus
Source: Alliance of Genome Resources disease annotations
Evidence codes: IEA electronic annotation

Associated genes (1):
- Crtap (cartilage associated protein): implicated via orthology, IEA based on CRTAP (Hsa), Crtap (Mmu)

Disease: osteogenesis imperfecta type 7
An osteogenesis imperfecta that has material basis in mutation in the CRTAP gene on chromosome 3p22.
Identifier: DOID:0110337
Synonyms: OI2B; OI7; OI, Type VII; Osteogenesis imperfecta, perinatal lethal, autosomal recessive; osteogenesis imperfecta, type 2B; osteogenesis imperfecta, type IIB
Parent terms: is a autosomal recessive disease; is a osteogenesis imperfecta
